Disease: hereditary sensory and autonomic neuropathy type 2
Species: Homo sapiens
Database: Rat Genome Database disease ontology annotations
Description: A hereditary sensory and autonomic neuropathy characterized by progressive, primarily distal reduced sensation to pain, temperature, and touch with congenital to juvenile onset, autosomal recessive inheritance, and variable, limited autonomic and muscular dysfunction. Loss of sensation commonly results in Charcot joints, unnoticed lacerations, acral mutilations, and osteomyelitis.
Identifier: DOID:0070161
Synonyms: hereditary sensory and autonomic neuropathy, type II; hereditary sensory neuropathy type 2; hereditary sensory neuropathy, type II; HSAN 2; HSAN2; HSAN II
Parent terms: is a hereditary sensory and autonomic neuropathy; is a autosomal recessive disease
Child terms with annotated genes: hereditary sensory neuropathy type 2C (1); hereditary sensory and autonomic neuropathy type 2B (1); hereditary sensory and autonomic neuropathy type 2A (5)
Evidence codes: EXP inferred from experiment; IAGP association of genotype and phenotype

Genes annotated directly (2):
- KIF1A (kinesin family member 1A): IAGP from ClinVar; IAGP from ClinVar PMID:21820098
- RETREG1 (reticulophagy regulator 1): EXP from CTD; IAGP from ClinVar PMID:19838196

Further genes annotated to more specific terms (3):
- SCN1A-AS1 (SCN1A and SCN9A antisense RNA 1)
- SCN9A (sodium voltage-gated channel alpha subunit 9)
- WNK1 (WNK lysine deficient protein kinase 1)
